Organism: Homo sapiens
Source: Enrichr library DSigDB
Set type: genes related to a drug: targets, kinase assay hits, perturbation signatures and literature links
Resource: http://tanlab.ucdenver.edu/DSigDB/DSigDBv1.0/

Genes (27):
GNA13 TDP1 NFKBIA CNR2 JUNB CYP2C9 IL1B GPR55 ALDOC PPP5C ATXN2 IDH1 CNR1 DRD3 KCNH2 KCNK3 TNF CCL4 OPRM1 CCL2 CXCL8 ADAM10 MAPK1 SMAD3 BTG2
MAPK3 ATAD5

Set: CP-55940 CTD 00002329
